EFNA5
Homo sapiens, miEAA, NPInter mature

microRNAs (3):
hsa-miR-1913 hsa-miR-20a-3p hsa-miR-324-3p
